hsa-miR-18a-5p (part 3 of 3)
Homo sapiens, DIANA-TarBase v9

Targets supported by HITS-CLIP, PAR-CLIP, continued:
MSI2 MSL1 MSL2 MSMO1 MSTO1 MTCH1 MTCL1 MTCL2 MTDH MTF1 MTF2 MTHFD2 MTLN MTMR12 MTMR3 MTMR4 MTMR6 MTMR9 MTPN MTR MTREX MTUS1 MTX3 MUC5B MVK
MXI1 MYADM MYBL2 MYC MYCBP2 MYD88 MYH9 MYL12B MYNN MYO10 MYO18A MYO19 MYO1C MYO1E MYO5A MYO9A MYO9B MYPOP MYT1L MZT1 N4BP3 NAA11 NAA16 NAA30 NAA50
NAA60 NAALADL2 NABP1 NACC1 NACC2 NADK NAGK NAP1L1 NAP1L4 NAPEPLD NAPRT NARS1 NARS2 NASP NAT10 NAXD NBDY NBEAL1 NBEAL2 NBL1 NBN NCAPD2 NCAPD3 NCAPG NCAPG2
NCAPH NCBP2 NCDN NCK1 NCLN NCOA1 NCOA2 NCOA3 NCOA6 NCOA7 NCOR1 NCOR2 NCS1 NDFIP1 NDNF NDRG1 NDST1 NDST2 NDUFA11 NDUFA3 NDUFA6 NDUFA9 NDUFC1 NDUFC2 NDUFS1
NECAP1 NECTIN1 NECTIN2 NEDD1 NEDD4L NEDD9 NEK7 NEK9 NELFB NETO2 NEUROG2 NEXMIF NF2 NFAT5 NFATC2 NFATC2IP NFATC3 NFIB NFIC NFIX NFKB1 NFKBIZ NFRKB NGDN NGLY1
NHLRC3 NHS NHSL3 NIBAN1 NIBAN2 NIN NIPBL NIPSNAP2 NISCH NKD1 NKIRAS1 NKTR NLE1 NLGN2 NLK NLN NLRX1 NME1 NME1-NME2 NNT NOC3L NOCT NOD1 NOL4 NOL8
NOLC1 NOMO1 NOP2 NOP56 NOP9 NOTCH1 NOTCH2 NOTCH3 NPAS2 NPAT NPC1 NPC2 NPEPPS NPHP3 NPLOC4 NPM1 NPNT NPTX1 NR1D1 NR1H2 NR2C1 NR2C2 NR2C2AP NR2F6 NR3C1
NR4A1 NR4A2 NR4A3 NR6A1 NRAS NRBP1 NRDC NRIP1 NRM NRP1 NRP2 NSA2 NSD1 NSD2 NSD3 NSFL1C NSL1 NSMAF NSUN2 NSUN3 NT5C1B-RDH14 NT5DC2 NT5DC3 NUAK1 NUAK2
NUBP1 NUCB1 NUCKS1 NUDT19 NUDT3 NUDT5 NUFIP2 NUMB NUP107 NUP153 NUP155 NUP160 NUP188 NUP205 NUP210 NUP35 NUP54 NUP62 NUP62CL NUP93 NUP98 NUSAP1 NXPH4 OAS2 OBI1
OCRL ODF2 OGA OGDH OGFOD1 OGFOD3 OGT ONECUT2 OPA1 ORC2 ORC4 ORC6 ORMDL3 OS9 OSBPL10 OSBPL11 OSBPL1A OSBPL5 OSMR OTUB2 OTUD7B OTX1 OXA1L OXR1 P4HB
PAAF1 PABIR1 PABIR2 PABPC4 PABPN1 PACS1 PACS2 PACSIN2 PAFAH1B1 PAICS PAK2 PALB2 PALLD PALM2AKAP2 PALS2 PAM PAN2 PANK3 PANX1 PANX2 PAPOLG PAPPA PARD6G PARP6 PARVA
PATJ PAX6 PAXBP1 PAXIP1 PBK PBX1 PBX3 PBXIP1 PCBP2 PCDH1 PCDH18 PCDH7 PCDHA9 PCDHGA4 PCF11 PCGF2 PCGF3 PCGF6 PCIF1 PCM1 PCMT1 PCMTD1 PCNP PCNX1 PCNX4
PDCD11 PDCD1LG2 PDCD2 PDCD6 PDCD6IP PDE2A PDE3A PDE3B PDE4A PDE4B PDE4D PDE7A PDE8A PDGFB PDGFRA PDHA1 PDHX PDIA3 PDIA6 PDK1 PDK3 PDK4 PDLIM5 PDLIM7 PDPR
PDRG1 PDS5B PDXK PEAK1 PEBP1 PEDS1 PEDS1-UBE2V1 PEG10 PELO PEMT PER2 PERP PES1 PEX13 PEX26 PEX5L PEX6 PFDN1 PFKFB3 PFKL PFKP PFN1 PGAM5 PGAP1 PGBD4
PGGT1B PGM2L1 PGS1 PHACTR4 PHAF1 PHB1 PHB2 PHC2 PHF1 PHF13 PHF20 PHF20L1 PHF3 PHGDH PHIP PHLDA1 PHLDA3 PHLDB2 PHTF2 PI4K2A PI4KA PIAS3 PIAS4 PIEZO1 PIGM
PIGO PIGQ PIGT PIGU PIGW PIK3C3 PIKFYVE PINK1 PIP4K2A PIP4K2C PIP4P2 PIP5K1A PIP5K1C PITPNM2 PITPNM3 PKD1 PKD2 PKIA PKM PKMYT1 PKN2 PKN3 PKNOX1 PKP4 PLA1A
PLAA PLAG1 PLAGL1 PLAGL2 PLAUR PLD2 PLD3 PLEC PLEKHA1 PLEKHA3 PLEKHA6 PLEKHA7 PLEKHF2 PLEKHM1 PLEKHM2 PLEKHM3 PLEKHO2 PLK4 PLOD3 PLP2 PLRG1 PLS1 PLS3 PLXNA1 PLXNA4
PLXNB2 PLXND1 PMEPA1 PNISR PNMA1 PNN PNPLA6 POC5 PODXL POFUT1 POFUT3 POGK POGZ POLE POLG POLQ POLR1A POLR1B POLR1E POLR2B POLR2H POLR3E POLR3G POLR3K POLRMT
POM121 POM121C POMGNT1 POPDC1 POSTN POU2F1 PPARA PPARD PPARGC1B PPDPF PPIF PPIL1 PPIL6 PPIP5K2 PPM1A PPM1K PPM1L PPME1 PPP1CB PPP1CC PPP1R12A PPP1R12B PPP1R13B PPP1R13L PPP1R15B
PPP1R16B PPP1R18 PPP1R2 PPP1R21 PPP1R35 PPP1R37 PPP1R3B PPP1R3E PPP1R7 PPP1R9A PPP1R9B PPP2CA PPP2R1A PPP2R1B PPP2R2A PPP2R2C PPP2R5E PPP3CA PPP3CB PPP4R1 PPP4R2 PPP4R3A PPP4R3B PPP6C PPP6R1
PPP6R3 PPTC7 PRAG1 PRC1 PRCP PRDM1 PRDM10 PRDM15 PRDM2 PRDM4 PRDM6 PRDX1 PRDX2 PRDX3 PREB PREX1 PRKAA2 PRKAB2 PRKACB PRKAG2 PRKAR1A PRKCB PRKCD PRKCE PRKCSH
PRKCZ PRKD2 PRKD3 PRKDC PRMT1 PRMT2IP PRMT5 PRMT6 PRNP PROSER1 PRP4K PRPF19 PRPF38B PRPF4 PRPF40A PRPF8 PRR11 PRR12 PRR14L PRR36 PRRC2A PRRC2C PRRG1 PRRG4 PRUNE1
PSD3 PSD4 PSEN1 PSMB1 PSMB4 PSMB6 PSMB7 PSMB8 PSMC2 PSMC4 PSMC5 PSMD10 PSMD2 PSMD5 PSME3 PSME4 PSMG2 PSRC1 PTAR1 PTBP1 PTBP2 PTBP3 PTDSS2 PTEN PTGES3
PTGR1 PTGR2 PTGR3 PTK2B PTOV1 PTPA PTPDC1 PTPMT1 PTPN1 PTPN12 PTPN13 PTPN23 PTPN3 PTPN4 PTPRD PTPRE PTPRF PTPRJ PTTG1 PUF60 PUM1 PUM2 PURA PURB PVR
PWWP2A PXDN PXK PXN PYCR2 PYGB QKI QNG1 QRICH1 QSER1 QSOX2 RAB10 RAB11FIP1 RAB11FIP2 RAB12 RAB14 RAB1B RAB22A RAB3B RAB3GAP2 RAB5B RAB5IF RAB8B RAB9A RABAC1
RABEP1 RABGAP1 RABGGTB RACGAP1 RACK1 RAD1 RAD17 RAD21 RAD23B RAD51AP1 RAD54L2 RAE1 RAF1 RALGAPB RALGPS2 RALYL RAN RANBP10 RANBP2 RANBP6 RANGAP1 RAP1A RAP1GAP RAP2C RAPGEF1
RAPGEF2 RAPGEF6 RAPH1 RASD1 RASIP1 RASL10B RASL11B RASSF3 RASSF5 RAVER1 RB1CC1 RBBP5 RBBP6 RBBP7 RBCK1 RBFOX2 RBL1 RBM12 RBM12B RBM15 RBM15B RBM23 RBM25 RBM26 RBM27
RBM28 RBM3 RBM33 RBM34 RBM39 RBM4 RBM42 RBM47 RBMS1 RBP1 RBPJ RC3H1 RC3H2 RCBTB1 RCC1 RCN2 RCOR1 RDH10 RECK RECQL4 REEP3 REEP4 REEP5 REL RETREG2
RETREG3 REV1 REXO1 RFC1 RFK RFX1 RFX3 RFX5 RFX7 RGL1 RGMB RGP1 RGS17 RGS3 RHOA RHOB RHOBTB2 RHOC RHOQ RHOT1 RHOT2 RIC1 RIC8A RICTOR RIF1
RIMBP2 RIMOC1 RIMS4 RIN1 RIN2 RIOK2 RIT1 RLF RLIM RMDN3 RMI1 RMND5A RNASEH2B RNASEL RNF10 RNF103 RNF111 RNF114 RNF123 RNF13 RNF138 RNF139 RNF145 RNF146 RNF149
RNF167 RNF169 RNF170 RNF185 RNF20 RNF214 RNF216 RNF217 RNF24 RNF31 RNF4 RNF43 RNF44 RNFT2 RNPEPL1 ROCK1 ROCK2 ROMO1 ROR1 RORA RORC RPA1 RPA2 RPF2 RPL13
RPL17-C18orf32 RPL26 RPL31 RPL37 RPL7L1 RPN1 RPN2 RPP14 RPRD1A RPRD2 RPS19 RPS19BP1 RPS3 RPS6 RPS6KA1 RPS6KA3 RPS6KA4 RPS6KA5 RPS6KC1 RPTOR RRAGD RRAS RRAS2 RRBP1 RREB1
RRP15 RRP36 RRP7A RSBN1 RSF1 RSPH3 RSRP1 RTL10 RTL8B RTN2 RTN3 RTN4RL2 RUBCN RUFY2 RUNDC1 RYBP S100A4 S100A6 S100PBP SACK1B SACK1D SACK1G SACK1H SACM1L SACS
SALL4 SAMD12 SAMD4A SAMD4B SAMD8 SAMD9L SAMTOR SAR1A SAR1B SARS1 SART1 SART3 SBK1 SBNO1 SBNO2 SC5D SCAF11 SCAF8 SCAMP1 SCAMP2 SCAP SCARB2 SCCPDH SCD SCFD1
SCFD2 SCML2 SCN2A SCN5A SCO1 SCO2 SCRIB SCRN1 SCYL1 SCYL3 SDAD1 SDC1 SDCBP SDHAF2 SEC14L1 SEC16A SEC22C SEC23A SEC23B SEC24C SEC24D SEC31A SECISBP2 SECISBP2L SEL1L
SELENOF SELENOK SELENON SELENOT SEMA3F SEMA4A SEMA4F SEMA6B SEMA7A SENP3 SENP5 SENP6 SENP8 SEPTIN11 SEPTIN9 SERINC1 SERINC2 SERINC3 SERP1 SERPINE1 SERPINH1 SERTAD3 SESN1 SESN2 SESN3
SET SETD1A SETD1B SETD2 SETD5 SETX SEZ6L2 SF1 SF3A1 SF3B1 SF3B3 SFMBT1 SFN SFRP1 SFT2D2 SFXN1 SFXN5 SGK1 SGMS1 SGPP1 SGPP2 SGTB SH2B1 SH2B3 SH2D3C
SH3BGRL SH3BP4 SH3GLB1 SH3PXD2A SHANK2 SHARPIN SHC1 SHCBP1 SHISA5 SHLD3 SHMT2 SHOC2 SHPRH SHROOM3 SHTN1 SIAH2 SIK2 SIKE1 SIM2 SIN3A SIPA1L1 SIPA1L3 SIRT7 SIX4 SIX5
SKI SKIDA1 SKIL SLAIN2 SLC10A7 SLC11A2 SLC12A4 SLC12A6 SLC12A7 SLC15A4 SLC16A1 SLC16A10 SLC16A3 SLC16A6 SLC16A7 SLC16A9 SLC17A7 SLC19A1 SLC1A2 SLC20A2 SLC22A23 SLC23A2 SLC24A2 SLC25A1 SLC25A15
SLC25A24 SLC25A25 SLC25A28 SLC25A29 SLC25A36 SLC25A37 SLC25A4 SLC25A43 SLC25A44 SLC25A46 SLC25A6 SLC27A4 SLC29A2 SLC2A1 SLC2A13 SLC2A3 SLC2A4 SLC30A1 SLC30A6 SLC30A7 SLC31A1 SLC33A1 SLC35A2 SLC35A5 SLC35B1
SLC35B2 SLC35B4 SLC35D2 SLC35E1 SLC35F2 SLC35H1 SLC36A1 SLC38A1 SLC38A10 SLC38A2 SLC38A5 SLC39A1 SLC39A3 SLC39A4 SLC39A6 SLC39A9 SLC3A2 SLC43A3 SLC44A1 SLC44A2 SLC44A5 SLC45A4 SLC48A1 SLC4A2 SLC4A4
SLC4A8 SLC50A1 SLC52A2 SLC5A3 SLC60A1 SLC67A2 SLC6A8 SLC71A2 SLC7A1 SLC7A11 SLC7A6 SLC9A1 SLC9A6 SLCO3A1 SLCO4A1 SLF1 SLF2 SLMAP SLX4IP SMAD1 SMAD2 SMAD5 SMAD6 SMAD7 SMAP2
SMARCA2 SMARCA4 SMARCA5 SMARCAD1 SMARCC1 SMARCD1 SMARCD3 SMARCE1 SMC1A SMCR8 SMG1 SMG5 SMIM14 SMIM15 SMIM5 SMOC1 SMU1 SMURF2 SMYD4 SMYD5 SNAP47 SND1 SNIP1 SNRNP200 SNRNP48
SNRPA SNRPN SNTB2 SNX12 SNX13 SNX15 SNX17 SNX18 SNX2 SNX27 SNX5 SOCS4 SOCS5 SOCS6 SOCS7 SON SORBS3 SORL1 SORT1 SOS1 SOWAHC SOX12 SOX4 SOX9 SP1
SP3 SPAG9 SPART SPATA13 SPATA2 SPATA20 SPATA7 SPCS3 SPECC1L SPEN SPG7 SPIN1 SPIN4 SPINDOC SPINT1 SPOP SPOPL SPPL2A SPPL3 SPR SPRED1 SPRY1 SPRY4 SPRYD4 SPTAN1
SPTBN1 SPTLC2 SPTY2D1 SRCAP SRCIN1 SRD5A3 SREBF1 SREBF2 SRF SRGAP1 SRGAP2 SRGN SRI SRP68 SRPK1 SRPK2 SRRM1 SRRM2 SRSF1 SRSF10 SRSF2 SSB SSBP4 SSH1 SSH2
SSR2 SSRP1 SSU72 SSX2IP ST14 ST3GAL1 ST6GALNAC6 ST8SIA4 STAM2 STAMBP STARD10 STARD13 STARD3NL STARD4 STARD7 STAT1 STAT3 STAT6 STAU1 STC2 STIP1 STK17B STK24 STK25 STK3
STK38 STK38L STK39 STK4 STRAP STRN STRN3 STT3A STT3B STX10 STX16 STX1A STX2 STX3 STX6 STXBP5 STYX SUCO SUDS3 SUFU SUGP2 SULT4A1 SUMO1 SUN2 SUPT5H
SUPT7L SUSD6 SVEP1 SWAP70 SYBU SYDE1 SYNCRIP SYNE1 SYNE2 SYNGAP1 SYNGR3 SYNJ2BP SYNM SYNPO SYNRG SYPL1 SYT4 SZT2 TACC1 TACC2 TADA1 TADA2B TADA3 TAF1C TAF2
TAF4 TAF5L TAF6 TAF6L TANC1 TANC2 TANK TAOK2 TAOK3 TARS1 TASOR TASOR2 TATDN2 TAX1BP1 TBC1D10B TBC1D12 TBC1D14 TBC1D15 TBC1D20 TBC1D23 TBC1D24 TBC1D30 TBC1D9 TBC1D9B TBCD
TBCEL TBK1 TBL1X TBL2 TBPL1 TBX15 TCEA2 TCERG1 TCF12 TCF25 TCF4 TCF7L1 TCF7L2 TCIRG1 TCOF1 TCP1 TEAD2 TENM3 TENM4 TENT2 TENT5C TEP1 TET1 TET2 TEX2
TEX264 TFAM TFDP1 TFE3 TFIP11 TFRC TGFB2 TGFBR1 TGFBR2 TGFBR3 TGFBRAP1 TGIF1 TGM2 TGOLN2 THAP4 THBS1 THRA THUMPD3 TIAL1 TICAM1 TICRR TIMMDC1 TIMP1 TIMP2 TIPARP
TIPRL TJAP1 TJP1 TK1 TKT TLCD3A TLE3 TLE4 TLK1 TLL2 TLN1 TLR4 TM2D2 TM7SF3 TM9SF2 TM9SF3 TMBIM1 TMBIM6 TMC6 TMCC1 TMED1 TMED10 TMED2 TMED3 TMED5
TMED7 TMED7-TICAM2 TMED8 TMEM101 TMEM109 TMEM115 TMEM120A TMEM121 TMEM126A TMEM127 TMEM131 TMEM131L TMEM132A TMEM134 TMEM138 TMEM147 TMEM156 TMEM161B TMEM167A TMEM168 TMEM175 TMEM177 TMEM18 TMEM181 TMEM183A
TMEM184B TMEM192 TMEM200C TMEM201 TMEM203 TMEM205 TMEM209 TMEM219 TMEM237 TMEM240 TMEM242 TMEM248 TMEM25 TMEM263 TMEM33 TMEM38B TMEM41A TMEM43 TMEM50B TMEM54 TMEM59 TMEM60 TMEM62 TMEM64 TMEM69
TMEM97 TMEM9B TMOD3 TMPO TMPPE TMT1A TMTC1 TMTC3 TMX1 TMX3 TNFAIP1 TNFRSF10B TNFRSF10D TNFRSF11B TNFRSF21 TNK2 TNKS TNKS2 TNPO1 TNPO2 TNPO3 TNRC18 TNRC6B TNRC6C TNS1
TNS3 TNXB TOLLIP TOMM20 TOMM70 TONSL TOP2B TOPBP1 TOPORS TOR1A TOR1AIP1 TOR1AIP2 TOR4A TOX4 TP53 TP53BP2 TP53I13 TP53INP1 TP53INP2 TPD52L2 TPGS2 TPM3 TPP2 TPPP TPR
TPX2 TRA2A TRAF4 TRAF5 TRAF7 TRAK1 TRAK2 TRAM2 TRAP1 TRAPPC10 TRAPPC13 TRAPPC14 TRAPPC8 TRIAP1 TRIM25 TRIM26 TRIM27 TRIM28 TRIM3 TRIM32 TRIM36 TRIM37 TRIM8 TRIO TRIP10
TRIP11 TRMT2A TRMT5 TRMT61A TRNT1 TRPS1 TRRAP TRUB1 TRUB2 TSC1 TSC22D2 TSC22D3 TSHZ1 TSKU TSLIG2 TSN TSPAN14 TSPAN4 TSPAN9 TSPYL1 TSPYL4 TSR1 TSR2 TSSC4 TSTD1
TTC17 TTC3 TTC39B TTC7B TTC9 TTLL12 TTLL4 TTPAL TTYH2 TTYH3 TUBB TUBB4A TUBD1 TUBGCP3 TXLNA TXN2 TXNDC11 TXNDC12 TXNDC15 TXNDC5 TXNIP TXNRD1 TYK2 U2SURP UBA1
UBA2 UBA3 UBA52 UBA6 UBALD1 UBAP1 UBAP2 UBAP2L UBE2A UBE2B UBE2D1 UBE2D3 UBE2D4 UBE2E1 UBE2G1 UBE2H UBE2O UBE2Q1 UBE2R2 UBE2T UBE2V2 UBE3A UBE3B UBE3C UBE4A
UBFD1 UBL5 UBP1 UBQLN1 UBQLN2 UBQLN4 UBR1 UBR4 UBR5 UBTD2 UBXN2B UBXN7 UCHL3 UCHL5 UEVLD UFSP2 UGCG UHRF2 ULK1 UNC13A UNC13B UNC5B UNG UNK UNKL
UPF2 UQCR11 UQCRB UQCRC1 URB1 URGCP-MRPS24 USF3 USP11 USP12 USP16 USP19 USP22 USP24 USP28 USP3 USP30 USP31 USP32 USP33 USP34 USP36 USP37 USP46 USP5 USP54
USP7 USP8 USP9X USPL1 UTP15 UTP20 UTP23 UTP25 UVSSA UXS1 VAMP4 VAMP8 VANGL1 VAPA VAPB VASH2 VASP VAT1 VAT1L VCAN VCP VCPIP1 VCPKMT VDAC1 VEGFA
VEZF1 VEZT VGF VHL VIM VIRMA VKORC1 VLDLR VMA12 VNN2 VPS13A VPS13B VPS13D VPS25 VPS26A VPS35 VPS35L VPS37B VPS37C VPS4B VPS54 VPS72 VPS8 VSTM2L VTA1
VTI1B WAPL WARS1 WASF2 WASF3 WASHC4 WASL WBP1 WDFY3 WDHD1 WDR1 WDR13 WDR20 WDR24 WDR26 WDR3 WDR33 WDR36 WDR43 WDR47 WDR54 WDR6 WDR89 WEE1 WIPF1
WIPF2 WNK1 WNK2 WNT3 WNT7B WRN WRNIP1 WWC1 WWC2 WWP1 WWTR1 XBP1 XIAP XPNPEP3 XPO1 XPO5 XPO6 XPO7 XPOT XPR1 XRCC2 XRCC5 XRN1 YAF2 YAP1
YEATS2 YES1 YIPF1 YLPM1 YME1L1 YOD1 YPEL5 YRDC YTHDC1 YTHDF1 YTHDF2 YTHDF3 YWHAB YWHAE YWHAZ YY1 ZBED1 ZBED4 ZBED6 ZBTB10 ZBTB18 ZBTB2 ZBTB20 ZBTB26 ZBTB33
ZBTB34 ZBTB37 ZBTB38 ZBTB39 ZBTB41 ZBTB43 ZBTB44 ZBTB47 ZBTB5 ZBTB6 ZBTB7A ZBTB7B ZBTB8A ZC2HC1A ZC3H12C ZC3H13 ZC3H14 ZC3H15 ZC3H4 ZC3H7A ZC3H7B ZC3HAV1 ZC3HAV1L ZC4H2 ZCCHC14
ZCCHC24 ZCCHC3 ZCCHC4 ZDHHC12 ZDHHC17 ZDHHC20 ZDHHC23 ZDHHC5 ZDHHC9 ZFAND5 ZFHX3 ZFP36L1 ZFP36L2 ZFP37 ZFP91 ZFP92 ZFPM1 ZFR ZFTA ZFX ZFYVE16 ZFYVE21 ZFYVE26 ZFYVE9 ZHX1
ZHX2 ZKSCAN1 ZKSCAN2 ZMAT3 ZMIZ1 ZMIZ2 ZMPSTE24 ZMYM2 ZMYM4 ZMYND11 ZMYND19 ZMYND8 ZNF100 ZNF106 ZNF107 ZNF12 ZNF121 ZNF134 ZNF138 ZNF142 ZNF148 ZNF160 ZNF180 ZNF2 ZNF202
ZNF22 ZNF236 ZNF260 ZNF263 ZNF267 ZNF268 ZNF274 ZNF275 ZNF280B ZNF281 ZNF282 ZNF283 ZNF316 ZNF324 ZNF335 ZNF337 ZNF362 ZNF384 ZNF385B ZNF398 ZNF407 ZNF43 ZNF430 ZNF436 ZNF445
ZNF451 ZNF460 ZNF484 ZNF486 ZNF493 ZNF503 ZNF507 ZNF512B ZNF516 ZNF532 ZNF543 ZNF558 ZNF562 ZNF564 ZNF566 ZNF573 ZNF574 ZNF587 ZNF592 ZNF608 ZNF609 ZNF615 ZNF618 ZNF622 ZNF625
ZNF629 ZNF638 ZNF641 ZNF644 ZNF646 ZNF652 ZNF655 ZNF669 ZNF680 ZNF681 ZNF684 ZNF699 ZNF700 ZNF704 ZNF706 ZNF708 ZNF71 ZNF721 ZNF724 ZNF74 ZNF770 ZNF778 ZNF780A ZNF780B ZNF791
ZNF805 ZNF827 ZNF85 ZNF92 ZNFX1 ZRANB1 ZSCAN22 ZSCAN26 ZSCAN29 ZSWIM3 ZSWIM4 ZW10 ZWINT ZYG11A ZYG11B ZZEF1 ZZZ3

Targets supported by HITS-CLIP, PAR-CLIP, qCLASH (108):
- AAGAB (alpha and gamma adaptin binding protein)
- ABCC3 (ATP binding cassette subfamily C member 3)
- ANKRD13D (ankyrin repeat domain 13D)
- ANKRD33B (ankyrin repeat domain 33B)
- ANKRD52 (ankyrin repeat domain 52)
- ARL1 (ARF like GTPase 1)
- ARL2BP (ARF like GTPase 2 binding protein)
- ATXN2L (ataxin 2 like)
- BMP2K (BMP2 inducible kinase)
- CASP2 (caspase 2)
- CCND1 (cyclin D1)
- CCT7 (chaperonin containing TCP1 subunit 7)
- CD164 (CD164 molecule)
- CDC42BPB (CDC42 binding protein kinase beta)
- CDCA3 (cell division cycle associated 3)
- COG1 (component of oligomeric golgi complex 1)
- CPEB4 (cytoplasmic polyadenylation element binding protein 4)
- CSNK1A1 (casein kinase 1 alpha 1)
- DR1 (down-regulator of transcription 1)
- DUSP5 (dual specificity phosphatase 5)
- EIF4EBP2 (eukaryotic translation initiation factor 4E binding protein 2)
- ELF3 (E74 like ETS transcription factor 3)
- ELL2 (elongation factor for RNA polymerase II 2)
- EREG (epiregulin)
- EZR (ezrin)
- FAH (fumarylacetoacetate hydrolase)
- FAM193A (family with sequence similarity 193 member A)
- FGFR3 (fibroblast growth factor receptor 3)
- FKBP15 (FKBP prolyl isomerase family member 15)
- FN1 (fibronectin 1)
- GAPDH (glyceraldehyde-3-phosphate dehydrogenase)
- GBP3 (guanylate binding protein 3)
- GLUD1 (glutamate dehydrogenase 1)
- GNAS (GNAS complex locus)
- GNE (glucosamine (UDP-N-acetyl)-2-epimerase/N-acetylmannosamine kinase)
- GNS (glucosamine (N-acetyl)-6-sulfatase)
- GPATCH2 (G-patch domain containing 2)
- GRAMD1A (GRAM domain containing 1A)
- GSPT1 (G1 to S phase transition 1)
- GTPBP10 (GTP binding protein 10)
- HECTD1 (HECT domain E3 ubiquitin protein ligase 1)
- HIF1AN (hypoxia inducible factor 1 subunit alpha inhibitor)
- HMGA2 (high mobility group AT-hook 2)
- HSPA8 (heat shock protein family A (Hsp70) member 8)
- IDE (insulin degrading enzyme)
- IPO7 (importin 7)
- ITGA2 (integrin subunit alpha 2)
- KDM2A (lysine demethylase 2A)
- KMT2C (lysine methyltransferase 2C)
- KPNA4 (karyopherin subunit alpha 4)
- LIF (LIF interleukin 6 family cytokine)
- LNPEP (leucyl and cystinyl aminopeptidase)
- LRRC57 (leucine rich repeat containing 57)
- MED13L (mediator complex subunit 13L)
- MID1IP1 (MID1 interacting protein 1)
- MT-ATP6 (mitochondrially encoded ATP synthase 6)
- MT-CO3 (mitochondrially encoded cytochrome c oxidase III)
- MT-CYB (mitochondrially encoded cytochrome b)
- MT-ND4 (mitochondrially encoded NADH dehydrogenase 4)
- MT-ND5 (mitochondrially encoded NADH dehydrogenase 5)
- MTOR (mechanistic target of rapamycin kinase)
- MTSS2 (MTSS I-BAR domain containing 2)
- MYG1 (MYG1 exonuclease)
- MYLIP (myosin regulatory light chain interacting protein)
- MYOF (myoferlin)
- NF1 (neurofibromin 1)
- NOL4L (nucleolar protein 4 like)
- PABPC1 (poly(A) binding protein cytoplasmic 1)
- PAN3 (poly(A) specific ribonuclease subunit PAN3)
- PCNX3 (pecanex 3)
- PDE12 (phosphodiesterase 12)
- PEX11B (peroxisomal biogenesis factor 11 beta)
- PHF12 (PHD finger protein 12)
- PNPO (pyridoxamine 5'-phosphate oxidase)
- PON2 (paraoxonase 2)
- PSAT1 (phosphoserine aminotransferase 1)
- PTGFRN (prostaglandin F2 receptor inhibitor)
- QSOX1 (quiescin sulfhydryl oxidase 1)
- RAD51C (RAD51 paralog C)
- RASA2 (RAS p21 protein activator 2)
- RELCH (RAB11 binding and LisH domain, coiled-coil and HEAT repeat containing)
- RPS24 (ribosomal protein S24)
- SDC4 (syndecan 4)
- SERBP1 (SERPINE1 mRNA binding protein 1)
- SF3B4 (splicing factor 3b subunit 4)
- SH3GLB2 (SH3 domain containing GRB2 like, endophilin B2)
- SLC33A2 (solute carrier family 33 member 2)
- SMARCC2 (SWI/SNF related BAF chromatin remodeling complex subunit C2)
- SP2 (Sp2 transcription factor)
- STRN4 (striatin 4)
- TET3 (tet methylcytosine dioxygenase 3)
- TMEM178B (transmembrane protein 178B)
- TNIK (TRAF2 and NCK interacting kinase)
- TOR1B (torsin family 1 member B)
- TPRG1L (tumor protein p63 regulated 1 like)
- TRIB1 (tribbles pseudokinase 1)
- TTC8 (tetratricopeptide repeat domain 8)
- TUBA1B (tubulin alpha 1b)
- UBE2Z (ubiquitin conjugating enzyme E2 Z)
- UBTF (upstream binding transcription factor)
- UHMK1 (U2AF homology motif kinase 1)
- UPF1 (UPF1 RNA helicase and ATPase)
- USO1 (USO1 vesicle transport factor)
- VPS13C (vacuolar protein sorting 13 homolog C)
- WDFY2 (WD repeat and FYVE domain containing 2)
- WLS (Wnt ligand secretion mediator)
- ZCCHC2 (zinc finger CCHC-type containing 2)
- ZNF367 (zinc finger protein 367)

Targets supported by HITS-CLIP, qCLASH (27):
DLG1, CAPN7, CCSAP, COPG1, SAFB, DMXL2, SEC23IP, RNPEP, PIGK, MYBL1, ZC3H6, ID1, MT-CO1, ENSG00000289517, RSBN1L, MT-CO2, DDX41, MAGI3, DNAJC4, SLC49A4, UNC5C, FMC1-LUC7L2, ENSG00000268400, ZNF213, KCNN4,
CTSC, ST13

Targets supported by PAR-CLIP (1123):
UPK1A, ATP6V0B, SAMD10, PDZD11, CDCA8, BATF3, CACNB3, TCF19, BCKDK, DPP7, DNAJB1, CA13, EIF2AK2, KANK4, KLF16, NXPE2, RNF187, MCRIP2, NUP58, GJC1, LEPROTL1, ERRFI1, COG8, CDCA7, AP1S3,
THEM4, VCF1, AMZ2, MOB1B, ULBP1, ZNF717, PHRF1, PLSCR4, MGST1, SNTB1, URI1, RND3, CLDND1, PPP3R1, BCL3, CCNF, ZNF473, ZXDC, ZNF394, POP1, ZNF844, ACP2, GABPA, ZNF217, PITX1,
WHR1, DDIAS, PPM1B, CALD1, LMAN2, ASZ1, PIPOX, MYH14, PCTP, TUFT1, MAPK12, MTHFSD, WDR91, WNT5B, MYSM1, DCAF17, ZNF561, ABHD18, ZNF7, ALG11, RPS23, ZNF764, PTMA, PCYT1A, KRT4,
C9orf40, CLIC4, RIPK1, NIP7, MECP2, SP100, DUOX1, TRIM11, LZTS2, ARHGAP10, RAB11FIP3, HNRNPU, FILIP1L, ARHGDIB, DAPP1, AUNIP, SEMA4G, SLC39A8, GPR108, KRABD2, ATP13A3, EFNB1, PIGN, PTCD1, MEX3C,
CYP3A5, UBXN2A, MYBBP1A, WDR5B, ZDHHC3, UQCRFS1, SMTNL2, ARFGAP1, WBP11, PYM1, DSCC1, RELA, RAB3IL1, FEM1A, XYLT2, SEMA4D, CDKN1B, RWDD1, SOX8, CNTLN, CUL9, ZNF559-ZNF177, SLC22A11, TPD52, CEBPZOS,
RASGRP4, GIPC2, NMD3, ZDHHC7, RBBP8, HIST2H2AA3, NIPAL1, TMEM68, ZNF28, CYP4F11, S100A11, SPHK1, MAP3K20, PRAME, BLCAP, MITD1, GLG1, OTUD4, TRIB3, BIRC3, SETD9, GNG7, NDUFS2, FBXL3, SRP9,
GATM, PDHB, SAMD9, RHOH, ST7, SQSTM1, SMG8, CARD14, MEAF6, FAM110C, OSGIN2, KLC1, RNF128, TNFSF11, BRSK1, CCNG2, C1GALT1, ARHGAP11B, RAB27A, HTR7, CLK1, SLCO5A1, CBFB, ACD, IRF4,
ENSG00000249590, CDK2AP2, PUS1, DDX23, SFT2D3, DCTD, RBMX, ARHGEF19, CYB561D1, PAXX, SLC36A3, CRYZ, GNAI1, CUX1, BDH1, ERAP1, HLA-DQA1, PAG1, ZBTB40, NTSR1, ALDH3B1, ARHGEF2, SLC25A19, NCSTN, ZNF117,
RPUSD3, XRRA1, TBC1D16, PPAT, NOPCHAP1, IQGAP3, PARPBP, HOXA3, PLTP, UBAC1, HRH1, TP53I11, PON1, NKX1-2, SCAF1, PPCS, ZNF77, LINGO1, AMER3, CCDC3, ZNF385A, NUMA1, TMBIM4, FAXDC2, THG1L,
CCDC14, ZNF595, SLAMF7, ERG28, RERE, CHEK1, CD53, ASF1A, IL1B, DPY30, HPS6, MEN1, NUP43, SLC6A3, NFKBIE, ZNF845, BASP1, TPM4, SPHK2, IRF1, FCMR, SNRK, AQP3, CD69, RYK,
ZNF766, BLM, TSPAN5, GRIK2, NABP2, CYTH4, XKR6, TELO2, TOMM40L, SMCO1, ADIPOR2, MAGEA3, VWDE, EHD4, RAB11A, ANAPC10, ZNF676, NKX2-8, DDX27, HOXA6, ZNF75D, BICRA, SPMIP1, MED25, DNPEP,
SLC27A3, EXTL2, MORF4L2, FAM53C, JMJD4, FANCD2, MTG2, AJM1, MACC1, MLLT6, NAALAD2, RPL22L1, NUDT16, ARMCX2, ZNF83, WDR37, ZNF266, RPS21, GPR183, MTERF1, IFIH1, GPHN, SERINC5, GTPBP6, MTMR14,
POLD3, H2BC11, CHURC1, STK11IP, POU3F1, CMTM3, CGGBP1, ENSA, IGSF9, FAM193B, CHERP, MIER1, C1orf122, LYPLA1, TMEM35B, STK35, KCNMB4, NT5C3B, TCF20, CDC37, KIF18B, TMEM94, DDB2, TBC1D17, RNF6,
ZFAND4, GGPS1, ZNF37A, FZD8, CXCL5, ZXDA, KCNB1, VDR, PAFAH1B2, TYSND1, DDX11, WNT9A, EID2, CLN5, ADAM19, ZMYM6, YBX2, LMBR1L, CC2D1B, NUCLEOLIN, GUK1, HDAC7, IL21R, MTRES1, LINC02693,
PIWIL1, ZBTB25, ZBTB14, ZNF93, KCNC4, SLX4, ZNF728, APLP1, ATG16L1, C8orf76, PARP1, AZI2, STK32C, MISP, ZNF33A, PLPP2, IGBP1, CYP2S1, EPM2A, MTMR1, SETD7, HDDC3, FADS1, ZNF429, RASSF6,
CCDC91, HBD, BLVRB, EXOSC9, SNX30, TRMT13, NKIRAS2, ALDOC, SPDL1, RFC3, PFN2, HS3ST5, AEN, MNAT1, TEDC1, PLA2G1B, MKX, CRK, CST3, MIA3, SHANK3, MRPL24, SNX8, VGLL4, MOV10,
RTP4, HEY1, PLCXD1, FAM124A, CASP8, FGF2, ANAPC1, ZNF678, UMAD1, RPAP2, BANP, SDF4, STMN1, GNPDA2, RRP8, TRIM39, SLC35D1, MGLL, FANCG, SERTAD2, PSMF1, ZNF165, COMMD6, PCNA, ORAI1,
CCDC86, RAB4A, DONSON, HGH1, CACFD1, GCH1, ZNF91, NDUFS3, KLK10, RBM18, LRRC8E, R3HCC1, ANO8, C6orf47, SLC36A4, IQSEC1, CD226, ESCO2, C5AR1, SIX1, POLR2A, POMP, GDAP1, PPP2R5D, WDR18,
SUMF2, UBL4A, NECAB3, TOP1MT, PLCL2, FOXD1, ENTPD1, MMAB, BOP1, SOX14, BOK, NQO1, PHACTR2, TBKBP1, ZNF417, TRIM59, EGLN3, RUNX3, GPR156, HOXB2, CLNS1A, ZNF628, PIGH, PSMD13, ZNF480,
CCDC126, TMEM52B, RNF14, VWA5B2, FAM120AOS, HNRNPC, CIB2, SNN, ZMAT2, HELB, LYN, ESRP1, MRPL13, KCNH6, FBXL7, TVP23B, HCN3, SINHCAF, HMGCL, ATP5F1A, SPRING1, LMCD1, UBXN6, VCL, THUMPD1,
EMG1, GMPR, REST, URGCP, ALKBH4, ERVMER34-1, TXNL4A, DSE, PDLIM2, DCLRE1C, CYC1, SRRT, NGRN, PDP1, BTBD2, OAZ2, TPM2, PTPN2, GBP1, CFL1, LTAP1, UTP4, SH3BGRL3, SENP2, TUNAR,
LMO3, HGF, SLC2A6, SLC35A1, OTUD6B, EDA2R, IMPDH2, PIK3C2A, EFHC1, SDE2, ZNF513, GPR153, NDEL1, MNMIP1, SGSH, C2orf69, ALDH3A2, ACADM, NPRL3, TUBB6, KLF13, PLEKHB2, UBXN1, RNF34, CHRNA10,
NOS3, HEPHL1, POLA2, WIZ, DEDD2, LZTFL1, TAF3, GPN1, JRKL, GRIN2D, ORC1, TWIST1, FAM13A, PKP3, PPP6R2, CAST, TMEM51, SCARB1, LGALS3BP, CCDC107, UQCRQ, LSM1, ZNF709, KMT2E, ZNF208,
HELZ2, ZNF621, TAP2, FAS, COPS5, CDK2AP1, ZIC5, GJA3, LMX1B, PKIG, TMEM123, CAMSAP3, PALM, RTN4R, RAB11FIP5, TPRA1, MRPL49, DDX39A, RHBDF2, IWS1, AK9, GLRX, FASTK, SCGB3A2, GRWD1,
POU2AF1, MRPL18, ELOVL4, KPNA2, MED21, JAKMIP3, DCPS, TRMT1, MAGEC1, ZNF354B, HBS1L, ZBTB35, RELL1, RHOF, LCN2, CAPN10, LTBR, BTLA, SNCG, SRSF6, GPR83, EAF1, SLC7A5, SUV39H2, RTCB,
GTF2A2, TUFM, PPIA, ABCF3, MRPS16, GPATCH4, SUMF1, ATP5MG, KHDRBS1, SQLE, RAET1E, BUD13, SZRD1, FEN1, DENND1C, SSH3, GSE1, PHF14, CDT1, SH3BP5L, C3orf38, PLK1, SSR3, MRPL50, RNF11,
CBLN2, COLQ, RNH1, FICD, EIF2D, KRABD5, POLDIP3, POLD1, HLX, USP40, WDCP, SLPI, GMPPB, NUP50, RFXAP, EEF1E1, TTC22, TMEM42, CXCL6, NOD2, BSCL2, PUS10, ZNF597, SNRPF, NHLH1,
MTAP, ARHGAP33, CKAP4, DRC5, RAD18, INHBA, KRT81, ATP4A, UBALD2, TTC31, UCP3, LONP1, C11orf58, CDK3, FUNDC1, SPSB3, ARHGEF6, ADORA1, ANAPC11, KDELR2, ASNSD1, NAA25, C3orf52, CLIP4, DCTPP1,
CBX7, ACBD5, FIRRM, TMEM259, ZBTB46, CES2, RNLS, DAZAP1, CR2, PRPSAP1, KCNAB2, EIF2B2, E4F1, LY6E, RNF38, RPL19, DNTTIP2, VPS9D1, IQCE, LDHB, KAT5, LACTB2, PNKD, ZFHX2, ATPAF2,
TAGLN2, SLC10A4, CNIH4, ZNF726, JMJD8, ZNF331, OPN3, ITPA, IGSF10, PNMA8A, GNL3L, ARMC5, OR5B2, DNAI3, POLD2, MANBA, CBX8, KLHL14, RUNX1, PTPN18, TRIM38, LCK, ETV4, MXD1, RABIF,
PCK2, SNX1, HKDC1, OAS3, STX1B, RTF2, DYNLRB1, SEMA4B, PLCXD2, TWNK, HOXA9, UBXN8, USF1, SPC25, ZNF714, SIRT5, IKZF1, ZNF670, HSPA5, TMUB2, BCL2L12, AFMID, GRB7, ATP5PF, NCK2,
MOB3C, ENSG00000204422, OLFM4, MAD2L1, NDUFA12, USF2, IP6K2, ADAT2, UBC, AEBP2, NR1I2, BAG1, MRPL19, SFPQ, PYCR1, IFITM2, CLDN12, TOP3A, FANCC, CSRNP2, GPR176, SCAMP5, FAM174C, NEBL, WIPI2,
WWP2, SDHC, SSR4, MTERF4, NETO1, ZEB1, DIS3L, DUSP22, HDGF, RBM19, PARD6B, COX7A2L, SELENOI, GABRQ, IL6R, ARTN, VPS26C, ZBED5, RPS18, ATP6V0A4, HBG2, INKA2, PABIR3, GET3, DIPK2A,
PWWP2B, PLD6, H3-3B, ARRB2, MRPL43, BIVM-ERCC5, TXNL1, HVCN1, AQP9, MOGS, NCKAP1L, MVD, ISYNA1, TSFM, TACO1, FIGN, MTA2, LSMEM1, CENPA, ZNF675, SRSF7, CDK11A, PDE5A, NAB2, SSR1,
SASS6, ANKRD29, RAP1GAP2, USP44, FBXL15, AOC2, ATF7, TNFRSF12A, RPL27A, DUSP7, TIGD6, ZNF695, SEC13, FAM171A2, RBM17, SLCO2B1, TNIP1, THOC3, USP39, LRRC61, PLEKHG6, SLC46A1, MAP3K13, NPC1L1, ATE1,
UCK2, CTSL, SLC35F3, SKP1, ZFP36, GTF3C4, FARSA, ILF3, TNK1, S1PR2, ENSG00000173366, RCSD1, CHAMP1, CMBL, EMC7, DTNBP1, DCAF7, DAB2, STK11, ZNF3, JPT1, SMIM35, CREBZF, ZNF526, TBC1D10C,
NRG3, ANKS6, C1orf35, LAMTOR1, ZNF408, RRM2, EXTL3, ATP6V1F, SPMIP4, NCAPH2, CDCA5, COPZ1, PLA2G6, ZNF382, POLR3D, LTBP4, HSF5, BRI3, TRIM22, DUSP18, WDFY4, SLC35E2A, SLC8B1, HOXC5, TTF2,
LEF1, STAT2, RTTN, CLEC18A, JMJD1C, PIP4P1, SBF1, SLC6A9, HOMER1, ZNF395, FAM149A, PLPP3, MMAA, TMEM39B, TNRC6A, ADAM15, CDH18, ATOSA, CMPK2, ZNF90, WDR90, ERAP2, ERGIC2, UBXN11, KREMEN1,
TUBB2B, MAP3K14, SIGMAR1, PUDP, TENT4A, SOD2, SEMA3A, PTPN6, HTR1E, PER1, TMEM17, RB1, TEX261, GCA, FBXW7, HYCC1, CCAR1, SLC37A4, WDR82, ATG13, DGCR6, QRSL1, NEU3, NMUR2, SNX9,
TAPBP, ZNF273, ATF7IP2, TNFSF9, ZNF518A, AK2, CLCC1, B3GNT5, FEZ2, TUT7, MAZ, BMF, COPS6, ERI1, RPL37A, SALL3, MAN1B1, ZNF33B, QRICH2, NLRP11, KLHL28, EPS8L2, ZNF101, NAA10, ATG5,
METTL1, SIAH1, ROBO3, TMEM182, PLIN3, GRIK1, TROAP, RRN3, SAE1, TRIM52, CTDSP1, MALSU1, MORC4, NES, IL27RA, ZNF800, COQ2, CXCR5, FGL2, ZNF518B, NEK3, CD33, HSPH1, USP26, VPS18,
CACTIN, TIGAR, SMAGP, BACH1, ZSCAN20, ELOC, THOC6, RMDN1, TNFAIP8, ATP5MC1, ESPNL, LRRC8C, MSR1, ETNPPL, SACK1F, CLN6, PNMA5, DCTN2, HIST2H2AA4, TJP2, ELMO2, ITGB1, WDR53, DYRK3, SERF1A,
AREL1, RDH13, TMEM120B, CNOT2, HPS4, INTS12, SLC25A38, TNFSF13B, ALX1, TCF3, COX5A, NPR2, ZFP64, PTPRS, TENT5A, TBX19, SGPL1, CHPF, EBNA1BP2, STYK1, PARG, TUSC2, NOP16, IL12A, ATXN7-1,
NIPSNAP1, SLC13A4, TMA16, ZNF76, ZNF195, PIK3AP1, AREG, IKBIP, SERTM1, PRSS8, ZNF549, IL17RB, MIER2, NOL12, DRG1, TMEM132E, DERL3, MOSMO, MOB3A, C2CD3, OTUD3, AZIN1, AHNAK, TIMM23B, SNHG32,
OPA3, ATP6V0E2, TSG101, FOXD4L1, ZNF496, CIB3, MC1R, PXYLP1, PPRC1, ZNF730, GEMIN4, SYMPK, SYT7, TAB2, GEMIN5, TUBA1C, FAM89B, STRIP1, PKDCC, SLC60A2, TDG, RAD9A, ASIC3

Targets supported by PAR-CLIP, qCLASH (4):
HELLS, AP3S1, GOT2, SPIN3

Targets supported by qCLASH (20):
- ENSG00000249967
- MT-ND2 (mitochondrially encoded NADH dehydrogenase 2)
- RRP9 (ribosomal RNA processing 9, U3 small nucleolar RNA binding protein)
- MT-ND4L (mitochondrially encoded NADH 4L dehydrogenase)
- UNC13D (unc-13 homolog D)
- EHMT2 (euchromatic histone lysine methyltransferase 2)
- HOGA1 (4-hydroxy-2-oxoglutarate aldolase 1)
- QTRT1 (queuine tRNA-ribosyltransferase catalytic subunit 1)
- CCDC9B (coiled-coil domain containing 9B)
- MT-ND1 (mitochondrially encoded NADH dehydrogenase 1)
- RPS27 (ribosomal protein S27)
- H2AC11 (H2A clustered histone 11)
- NYX (nyctalopin)
- TMEM107 (transmembrane protein 107)
- APOBEC3C (apolipoprotein B mRNA editing enzyme catalytic subunit 3C)
- FTH1 (ferritin heavy chain 1)
- MT-ATP8 (mitochondrially encoded ATP synthase 8)
- B3GALT6 (beta-1,3-galactosyltransferase 6)
- RPL23A (ribosomal protein L23a)
- LRRK1 (leucine rich repeat kinase 1)
